3-Hydroxyisobutyric Acid Dehydrogenase Deficiency
Rattus norvegicus, SMPDB, Enrichment Map gene sets

Identifier: SMP0000521
Note: members projected from human orthologs

Genes (26):
- Hsd17b10 (hydroxysteroid (17-beta) dehydrogenase 10)
- Acaa2 (acetyl-CoA acyltransferase 2)
- Bckdha (branched chain keto acid dehydrogenase E1 subunit alpha)
- Hibadh (3-hydroxyisobutyrate dehydrogenase)
- Mccc1 (methylcrotonyl-CoA carboxylase subunit 1)
- Acadsb (acyl-CoA dehydrogenase, short/branched chain)
- Hmgcl (3-hydroxy-3-methylglutaryl-CoA lyase)
- Acads (acyl-CoA dehydrogenase short chain)
- Echs1 (enoyl-CoA hydratase, short chain 1)
- Dld (dihydrolipoamide dehydrogenase)
- Pccb (propionyl-CoA carboxylase subunit beta)
- Aldh2 (aldehyde dehydrogenase 2 family member)
- Bckdhb (branched chain keto acid dehydrogenase E1 subunit beta)
- Abat (4-aminobutyrate aminotransferase)
- Auh (AU RNA binding methylglutaconyl-CoA hydratase)
- Aox1 (aldehyde oxidase 1)
- Mccc2 (methylcrotonyl-CoA carboxylase subunit 2)
- Hmgcs2 (3-hydroxy-3-methylglutaryl-CoA synthase 2)
- Acadm (acyl-CoA dehydrogenase medium chain)
- Bcat1 (branched chain amino acid transaminase 1)
- Ivd (isovaleryl-CoA dehydrogenase)
- Dbt (dihydrolipoamide branched chain transacylase E2)
- Hibch (3-hydroxyisobutyryl-CoA hydrolase)
- Aldh6a1 (aldehyde dehydrogenase 6 family, member A1)
- Acat1 (acetyl-CoA acetyltransferase 1)
- Oxct1 (3-oxoacid CoA transferase 1)
